Organism: Arabidopsis thaliana
Source: Gene Ontology annotations
Aspect: molecular function
Evidence codes: IBA biological aspect of ancestor

Genes annotated directly (2):
- AT1G75230 (DNA glycosylase superfamily protein): enables, IBA
- AT3G50880 (DNA glycosylase superfamily protein): enables, IBA

GO term: alkylated DNA binding
Binding to an alkylated residue in DNA.
Identifier: GO:0032131
Parent terms: is a damaged DNA binding
